# Familial adenomatous polyposis

Organism: Homo sapiens
Source: Enrichr library Rare Diseases GeneRIF Gene Lists
Set type: genes associated with a disease
Resource: https://www.ncbi.nlm.nih.gov/gene/about-generif

Genes (136):
ABCB1, ALOX15, AMER1, AMER2, APC, APC2, ARHGEF4, AURKB, AXIN1, AXIN2, BCL2, BIRC5, BMP2, BMPR1A, BRAF, BRCA1, BTRC, CBY1, CCNA2, CCND1, CDC42, CDH1, CDH2, CDK2, CDKN2A,
CDX2, CHEK2, CTBP1, CTBP2, CTNNA1, CTNNB1, CTNNBIP1, DCC, DKK1, DLG1, DNAJA3, DNMT1, ELAVL1, EPHB2, ERBB2, ESR1, ESR2, FBXW7, FEN1, FHIT, FHL2, FMO3, FOSL1, GPX2, GREM1,
GSK3B, GSTM1, GSTP1, GSTT1, HDAC2, HGF, HRAS, IGF2, ILK, IQGAP1, JRK, KLF4, KRAS, LRP5, MAD2L1, MAPRE1, MAPRE2, MAPRE3, MCC, MGMT, MIR135B, MIR142, MIR21, MIR663A, MLH1,
MSH2, MSH6, MSI1, MTHFR, MUTYH, MYC, MYH1, NAT2, NFKB1, NOTCH1, NR4A1, NR4A2, NTHL1, NUDT1, ODC1, OGG1, PAK1, PARP1, PCNA, PIK3CA, PIN1, POLB, POLD1, POLE, PPP2CA,
PTEN, PTGS2, PTPN13, RARB, RASSF1, RB1, RUNX3, SCRIB, SERPINE1, SFRP1, SFRP2, SFRP4, SIAH1, SLC10A2, SMAD4, SPATA13, STK11, TCF4, TCF7, TCF7L1, TCF7L2, TFAP2A, TFF1, TGFB1, TNF,
TOP2A, TP53, UNC5C, USP15, VDR, VEGFA, WNT1, WNT5A, WWTR1, YAP1, ZNF148
